Organism: Arabidopsis thaliana
Source: Gene Ontology annotations
Aspect: cellular component
Evidence codes: IBA biological aspect of ancestor; IEA electronic annotation

Genes annotated directly (1):
- RFC1: part of, IEA

Genes annotated directly: part of, IBA (9):
AT4G18820, AT4G24790, RFC2, EMB1968, STI, AT5G45720, EMB2775, AT1G14460, RFC3

GO term: DNA replication factor C complex
A complex that loads the DNA polymerase processivity factor proliferating cell nuclear antigen (PCNA) onto DNA, thereby permitting processive DNA synthesis catalyzed by DNA polymerase. In eukaryotes the complex consists of five polypeptides.
Identifier: GO:0005663
Synonyms: activator 1 complex; RFC complex
Parent terms: is a protein-containing complex; part of replication fork
